Organism: Homo sapiens
Source: Enrichr library Rummagene transcription factors
Set type: gene sets mined from supplementary tables of open-access papers
Resource: https://rummagene.com/

Genes (108):
LRRC23 DPCD PIK3R1 PPM1K DENND4C RGS3 LRRC42 FEZ2 PIAS1 NUP188 IGSF8 NAV2 ROR2 CEP78 MRPL58 NDUFA11 ATR MATR3 ARID1B TLN2 SEC24D MSN ZC3H7A SF1 ATAD1
SMARCAD1 PAPSS1 SLC75A1 ZMAT3 MARCKSL1 ERI3 DDX6 PARP3 CAPN6 SMYD2 NOP53 ZNF703 VSTM4 TMEM39A UBA5 COX11 PRKD3 IFT81 FADS1 SIK1 SNRNP200 TXNRD2 SPATS2L BMAL1 EIF2S2
MRPL19 RUMY2 KRIT1 SH3BP1 MGAT5 CARTPT RBCK1 NECAB3 RSPH3 STRADB RAB36 RPS4X TTLL11 EGLN1 RUMY3 TSPAN5 SH3BGRL CAMKV KPNA3 AP2S1 SLC29A3 RUMY1 RIF1 WDR86 DEDD
TAF15 HEG1 EDNRA ANKRD40 MRPS25 IRF2BP2 DNM1 MTA3 CPT1A CHIC1 ATG9B CDC34 RFK PDLIM1 RUMY4 CDK16 HTATIP2 TEAD3 REEP5 DYNC1LI1 GOLM2 PABIR2 BABAM2 EFNB1 LRRC73
TTC3 IPPK YEATS2 STX7 CKB KLHL42 PIP4P2 MRPS27

Gene list: PMC10311050-mmc2.pdf-107-ENSG00000171223 JUNB
Study: PMC10311050
